Set: PMC9579318-Table 7.xlsx-CMAP Import-Dn
Species: Homo sapiens
Database: Enrichr library Rummagene signatures
Study: PMC9579318
Set type: gene sets mined from supplementary tables of open-access papers
Resource: https://rummagene.com/

Labelled down (184):
TMEM132C, TSPO2, GP1BA, MS4A3, WIF1, CRISP2, SLCO4C1, PRAM1, CEACAM21, GFI1, PSG7, PRG4, UGT2B28, RHCE, MFSD2B, VAT1L, PSG1, SLC22A4, BEX2, DNTT, PDE6H, UGT2B11, IGLL5, UGT2B10, CDH1,
HBB, TUBB1, CR1, PPBP, HBA1, SLC4A1, TCAP, PSG9, HMBS, SPTB, HBE1, AHSP, S100A8, PRG2, APOA2, CEACAM5, HBG1, NFE2, SAA4, RAG2, SLFN14, CFP, TARM1, CST7, VPREB1,
LTF, SAA2, ANXA3, XK, RAG1, SLC26A8, HBG2, ANK1, ACSL6, SPTA1, OR2W3, MYB, GLT1D1, ITGA2B, RNASE2, THBS4, PRG3, KLF1, DMTN, FCRL1, CD79B, PGLYRP1, BPI, SERPINB10, RHAG,
FCN1, ATP2A3, ADGRG3, EPB42, HBD, CRABP1, ARG1, TCL1A, BEX1, IFIT1B, HPR, OR6N2, FCN2, RETN, DEFA5, ELANE, UGT2B4, PRTN3, HP, CIDEC, TENT5C, ORM2, RNASE3, MGAM, MS4A1,
ANKLE1, PSG8, ORM1, CRISP3, CEACAM4, HBA2, ART4, IFIT1, CLEC1B, NCF1B, GYPA, PF4, S100A9, IGLL1, CTSG, FOLR2, CHL1, COL17A1, MCEMP1, HEPACAM2, FOLR3, KEL, UGT2B17, DEFB1, MEPE,
CEACAM3, TRIM10, MPO, TLCD4, TAL1, OR12D2, CR1L, PF4V1, RHD, SLC22A16, MYL4, CDA, SMIM24, NIBAN3, LCN2, GFI1B, TRIM58, PLAC8, GATA1, CD177, BGLAP, CLEC4D, GYPE, FCRL2, OLFM4,
CTSE, PADI4, CLEC12A, SLC25A37, VPREB3, HEMGN, TF, CAMP, PSG3, CD5L, GYPB, CA1, NCF1C, SNCA, UGT2B7, MMP8, PDZK1IP1, KLK1, LYZ, YPEL4, CEACAM1, PSG4, FCRLA, PSG6, EPX,
NCF1, ADD2, BEST3, OR12D1, UGT2B15, CEACAM6, ALAS2, SAA1, CEACAM7
